Curated Gene Ontology annotations of one organism
Evidence codes: ISS sequence or structural similarity

mitochondrial inner membrane (cellular component, GO:0005743)
- MT-CYB (Cytochrome b): located in, ISS

Organism: Notiosorex cockrumi
